PAX1 (paired box 1)
Homo sapiens, ChEA3 tissue library, prostate

Content: genes co-expressed with the factor in samples of this tissue

Co-expressed genes (300):
CISD3, EPN3, DNAJC30, HPR, GSC, SNRNP48, SFXN4, TKFC, FOXRED2, PYCR3, FAHD1, MCAT, FIBP, MGMT, SLC46A1, APEH, TRPM2, SMKR1, LRFN1, RP11-744K17.8, HOXC9, LRFN2, APC2, MRPS11, MRPL57,
TIMM8B, DMAC1, PIGX, CSAG3, NEIL2, FRG1FP, LIPT2, SLC25A11, FOXP3, ZC2HC1C, SRSF8, KLHL35, TIMM13, SOX12, COPS6, RPL35A, UQCC3, MIEN1, NTMT1, GAMT, RPF2, TMEM97, NLE1, GCDH, RITA1,
BAMBI, MPI, TIMM22, ALKBH4, POLR3K, CSAG1, KBTBD6, BNIP3P1, MPP2, NABP2, RNF187, STAG3L4, ZNRD2, PECR, TLCD1, RP11-341D18.2, ANKRD16, CCDC34, DBIL5P, ECE2, ATG4D, RP11-259G18.1, CTC-454I21.3, RPL36, AIF1L,
MED29, YWHAE, NR2C2AP, LSM4, NKPD1, SIL1, OAZ1, MRPS7, CSAG4, FAM86C2P, SLC25A17, NKIRAS2, TM7SF2, METRN, NSUN5, MPV17L2, CDK16, MRPL34, ABCD1, RPL13A, EME1, SLC37A4, HDDC3, ALKBH7, NDN,
DNASE2, LGI2, STK16, PDX1, HSD17B10, OR7E14P, CCDC59, MKRN9P, NDUFA6, ZNF771, FKBP4, RBMX2, ABC13-47488600E17.1, PARVB, DRG1, JMJD8, CHPT1, GCC1, MIX23, RPL13AP3, UBTFL9, MAPDA, SRRD, BAZ1B, SRP72,
PTRH1, GDF11, FRG1CP, MOCS1, SUPT4H1, ENOX2, LRRC37A9P, SMDT1, BEX5, CTR9, DNLZ, ZP3, JAKMIP1, SURF2, WDR55, PIGM, IGFLR1, THAP7, USP27X, RPL22L1, HSP90AA2P, ASPHD1, MRPL30, ANKRD20A17P, PGP,
SRD5A3, UQCC6, FDX2, TRUB2, GSTZ1, NPRL2, P3H4, PSMC5, HSD17B1, FGFBP3, HMGN2P3, ZNF497, YWHAEP1, ANAPC7, TRMT2A, APOOL, NDUFS6, FAM78A, RP11-983G14.3, SMIM45, CTU1, ST13P2, SLC39A4, ACAD9, RPS26,
HMGB1P5, GABRA5, ABCA17P, DIS3L, DEGS2, HMGB1P1, RP11-542C16.2, ATP5F1D, MAGEA6, NLGN4X, MED16, TDG, CTC-484M2.1, ATP5MG, MRPL47, C19orf12, POC1A, MRPS33, ESS2, DHRS7B, DNAJB12, LDHD, MXD3, PPP2R2A, KHK,
ISG20L2, NSA2, THOC2, MAGEA2, C11orf71, RSRC1, CNKSR2, RP11-350O14.18, TIMM10, FAH, RPS8P10, TYSND1, RWDD4P2, APRT, IRF2BPL, PHAX, MMAB, TMEM223, POLRMTP1, MLST8, GAGE1, FITM2, MNS1, CATSPERQ, NUCLEOLIN,
IDH3A, DALRD3, NAA10, LRRC58, MESD, TIMM50, LIN7B, CMBL, SLC49A3, C17orf67, DGCR6, DBT, ASNSP1, GINS2, RPL5P9, TUBA4A, BCDIN3D, RPL12P27, PRPF6, FAM174C, RP11-36C20.1, RP11-48B14.1, CBX8, NBR2, RPL23AP57,
MRM3, SPC24, RPL5P12, RP11-315D16.2, RPP38, SLC13A1, NAIF1, CCDC25, NHLRC4, MTPN, MAGEA3, LRRC47, TTC36, YBX1P1, RMND5B, BSPRY, RP11-345J4.5, MEA1, NAP1L1P3, SRPK2P1, SPIC, RABEPK, PAGE1, DND1, POLR2D,
CENPBD2P, BRICD5, PTGDR2, COIL, RP11-130L8.3, ZNF467, B3GNT4, NT5M, FNDC10, RP11-10G12.2, RP11-290O12.1, APLP1, NDUFB10, CTC-260F20.3, P2RY11, HDDC2, RP11-692M12.5, ANKRD19P, ZNF414, VPS33B, C1orf35, LMX1B, BRI3BP, CTD-2192J16.22, SNRNP25
